Compound: CANRENONE
Species: Homo sapiens
Database: DSigDB
Evidence: text mining of abstracts

Genes named with it (1):
- NR3C2 (nuclear receptor subfamily 3 group C member 2): PMID 23907907, 21939839, 23539731, 20492762, 24617854, 23904409
